Organism: Homo sapiens
Source: Harmonizome dataset GO Biological Process Annotations
Set type: biological process
Association: gene-biological process associations from curated gene annotations
Measurement: association by literature curation

Genes (14):
FUZ, GATA3, GPC1, NGFR, OFD1, PRDM14, SPRY1, SPRY2, SULF1, SULF2, TCF7L2, THBS1, WNT4, WNT5A

Gene list: negative regulation of fibroblast growth factor receptor signaling pathway
Any process that stops, prevents, or reduces the frequency, rate or extent of fibroblast growth factor receptor signaling pathway activity. (Gene Ontology, GO_0040037)
Link: http://amigo.geneontology.org/amigo/term/GO:0040037
